Organism: Mus musculus
Source: Enrichr library MGI Mammalian Phenotype 2017
Set type: genes associated with a phenotype

Genes (21):
- Traf4 (TNF receptor associated factor 4)
- Rara (retinoic acid receptor, alpha)
- Fgfr2 (fibroblast growth factor receptor 2)
- Arsb (arylsulfatase B)
- Nkx2-1 (NK2 homeobox 1)
- Col11a1 (collagen, type XI, alpha 1)
- Acan (aggrecan)
- Sox9 (SRY (sex determining region Y)-box 9)
- Ano1 (anoctamin 1, calcium activated chloride channel)
- Cacna1h (calcium channel, voltage-dependent, T type, alpha 1H subunit)
- Aldh1a2 (aldehyde dehydrogenase family 1, subfamily A2)
- Rspo2 (R-spondin 2)
- Fstl1 (follistatin-like 1)
- Mgp (matrix Gla protein)
- Shh (sonic hedgehog signaling molecule)
- Kl (klotho)
- Bmper (BMP-binding endothelial regulator)
- Foxc1 (forkhead box C1)
- Rarg (retinoic acid receptor, gamma)
- Fbn1 (fibrillin 1)
- Hoxa5 (homeobox A5)

Set: MP:0003120 abnormal tracheal cartilage morphology
